TG(16:0/22:1(13Z)/20:2n6)
Homo sapiens, Harmonizome dataset HMDB Metabolites of Enzymes

Link: http://www.hmdb.ca/metabolites/HMDB44208
Set type: metabolite
Association: protein-metabolite associations by manual literature curation
Measurement: association by literature curation

Genes (34):
LIPE, PNLIPRP1, MOGAT3, MOGAT2, CPT2, MGLL, CPT1B, P4HB, PLB1, CEL, LIPG, LIPF, MTTP, APOE, APOC3, LPL, PNLIPRP2, CES1, APOA1, SLC27A1, LIPA, PNPLA4, MOGAT1, LIPC, CD36,
DGAT2, APOB, APOA5, CETP, PNLIP, APOA4, PNPLA3, CPT1A, DGAT1
